# E2F1 (E2F transcription factor 1)

Organism: Homo sapiens
Source: ChEA3 tissue library, skin
Content: genes co-expressed with the factor in samples of this tissue

Co-expressed genes (300):
MYBL2, RECQL4, TEDC2, PKMYT1, POLD1, CDCA5, UBE2S, CDT1, MAZ, LIG1, TCF19, DYNC2I2, CHTF18, H2AX, MCM2, INO80E, KIFC1, THOP1, MCM5, FEN1, NRGN, ADISSP, TOMM40, CCHCR1, XRCC3,
PPP5C, ASF1B, PRELID1, ARRB2, PRMT1, DDN, PDXP, CDK4, SPINDOC, SMIM45, MCM7, TELO2, ATAD3A, TONSL, DCAF15, FANCG, MRPL12, CDH24, PIN1, TIMELESS, TMUB1, LMNB2, ALYREF, LRRC45, LRWD1,
U2AF2, GFER, SLC25A39, SZRD1, PAQR4, CENPO, CALM3, PRR7, ACD, SENP3, UBE2M, TROAP, FANCA, PRR22, SGTA, EMD, POLE, TMEM201, MED24, POLD2, MRPL37, FASTK, SLC2A4RG, CEP131, WDR5,
SNRPB, KCTD17, SRM, MPDU1, MRPS34, SUV39H1, LLGL1, CTU2, NDOR1, PKN3, ESPL1, AURKB, NUBP2, TRIM28, BCL2L12, KHSRP, PRPF19, TYMS, RTEL1, ZNF48, KLHDC3, YDJC, MCM3, SF3A2, CDK16,
RPS2, ZMYND19, RFC2, SSRP1, SRRT, DUS3L, TACC3, MLST8, MCM4, FOXD4L3, NICOL1, GPS1, SNRPA, NLE1, LMNB1, MBD3, PHF5A, TMEM198, PPP1R14B, PARD6A, DGKZ, NEURL4, BAX, SMARCB1, CLN6,
PUSL1, MADCAM1, RRP7A, SLC25A10, C1QL1, KLC2, TRMT2A, POLA2, USP5, KATNB1, HNRNPAB, DHX37, MRPL11, LSM4, RUVBL2, INCENP, DHRS13, MZT2B, HDHD5, CFL1, RAC3, ORC1, ZDHHC8, CDC6, C1QL4,
DHX30, NSMF, PTGES2, UCK1, TAF6L, NOC4L, PES1, PSRC1, TUSC2, PPP2R5D, FBL, RABL6, RALY, VARS2, HOXD3, CLPTM1L, RNF40, IRAK1, VARS1, DHFR, MZT2A, CDC45, DNMT1, DTX3, CDC25A,
DDX11, RELL2, SIGMAR1, TEAD4, URM1, DOHH, ARMC6, BOP1, GRWD1, PNKP, MTFP1, WDR18, HASPIN, ARHGAP33, LSM7, FBXL6, DDX12P, ERCC2, PSMD3, RCC1, PTBP1, DGCR6L, PCNA, PRRC2A, RPS19BP1,
DRD2, FOXM1, HIRA, EDC4, SF3B2, WIZ, AGBL5, KIF18B, PPM1G, PEX10, ELK1, CPA2, E2F4, AKT1, FOXO3B, TSPAN17, GPRIN1, NT5C3B, NCAPH, TRAF7, POMGNT1, TRMT61A, ENTR1, SNRNP25, RAVER1,
FBF1, CHAF1A, ZNF511, STRN4, GTF2H4, PRKCSH, ZNF837, AMH, ABHD16B, AC016700.6, CCDC86, ADRM1, CDKN2A, ZNF205, CTB-50L17.10, NCAPD2, DDT, EMC6, ISOC2, WDR6, ILF3, SART1, DCXR, RHOT2, BAG6,
ZNF653, GTSE1, NELFB, TUFM, WDR62, RPS28P7, CENPH, MRPL4, MRGBP, BABAM1, COPE, PTPA, CTD-2318O12.1, B4GALT2, EIF5A, ARHGDIA, SUMO3, CTDNEP1, DOLPP1, POC1A, SLC39A3, RBM42, CCAR2, MAF1, MRPL38,
DUSP9, DTL, STIP1, RANGAP1, AAMP, ZBTB12, SCAND1, MTA2, MTA1, SF3A1, STARD3, NOC2L, PAGR1, APH1A, SKIC2, CAD, ADAT3, GRK6, RNF126, PIGQ, ECSIT, CHLSN, SMARCD1, NCLN, TCOF1
